Organism: Xenopus tropicalis
Source: Alliance of Genome Resources disease annotations
Evidence codes: IEA electronic annotation

Associated genes (2):
- mgme1 (mitochondrial genome maintenance exonuclease 1): implicated via orthology, IEA based on MGME1 (Hsa)
- LOC116410962 (mitochondrial genome maintenance exonuclease 1-like): implicated via orthology, IEA based on MGME1 (Hsa)

Disease: mitochondrial DNA depletion syndrome 11
A mitochondrial DNA depletion syndrome that is characterized by onset in childhood or adulthood of progressive external ophthalmoplegia (PEO), muscle weakness and atrophy, exercise intolerance, and respiratory insufficiency due to muscle weakness, and has material basis in autosomal recessive inheritance of homozygous mutation in the mitochondrial genome maintenance exonuclease 1 gene on chromosome 20p11.
Identifier: DOID:0080129
Synonyms: MGME1-related condition; MTDPS11; progressive external ophthalmoplegia-myopathy-emaciation syndrome
Parent terms: is a autosomal recessive disease; is a mitochondrial DNA depletion syndrome; is a ophthalmoplegia; is a mitochondrial myopathy
